Organism: Homo sapiens
Source: Enrichr library Rare Diseases AutoRIF ARCHS4 Predictions
Set type: genes associated with a disease
Resource: https://amp.pharm.mssm.edu/geneshot/

Genes (200):
DOCK2, WIPF1, FGL2, OSCAR, NBEAL2, ADAM8, PARVG, MNDA, ITM2B, SSH2, LITAF, STXBP2, TLR4, C11orf21, PILRA, CTSS, TREML4, MAPK14, NAMPT, UNC13D, MEFV, RIPOR2, AOAH, VASP, ABTB1,
NIBAN1, NCF1B, TLR8, IGSF6, SIGLEC5, FYB1, P2RY13, ELF4, CPPED1, CASP4, RASSF2, ADGRE2, HRH2, FGR, STAT5B, LILRA6, PROK2, CLEC12A, IL1R2, NLRP12, ZDHHC18, CLEC4D, HK3, SECTM1, PRKCD,
ARHGAP27, APOBR, C5AR1, FLI1, PTPRE, TNFRSF1B, SYK, HLA-B, TLR1, SMAP2, NFAM1, SPI1, LILRA1, PADI4, NADK, IL17RA, FCGR2C, PTPN6, ARHGAP25, TRANK1, LCP1, PLCB2, TLR6, RPS6KA1, SLC11A1,
SELPLG, FPR1, FFAR2, PTAFR, TNFRSF1A, KCNE3, GLT1D1, TREM1, DPEP2, RHOG, DOCK8, IRAK3, HLA-E, CHST15, AP5B1, EFHD2, LAPTM5, LGALS9, STEAP4, CFP, CXCR1, IL6R, PPP1R18, AQP9, IRF1,
SIRPB1, LILRA2, TRIM25, ADGRG3, FCGR3B, ALOX5, MCL1, HCK, CYTH4, APOBEC3A, MXD1, ATG16L2, FPR2, XAF1, BCL6, LYN, THEMIS2, CR1, GPSM3, NCF1, MX2, ACSL1, CD300LB, CCR1, HCG27,
MPEG1, DYSF, SLC12A6, LIPN, TBXAS1, XPO6, CXCR2, PARP14, CSF3R, ADGRE5, C19orf38, NMI, SIGLEC9, GMIP, ICAM3, ADGRE3, CSF2RB, MMP25, DOK3, NFE2, EVI2B, ARHGAP30, STAT6, TREML2, SELL,
CD53, WAS, TNFRSF10C, FRAT1, NCF2, ARRB2, JAML, PTPRC, LRRC25, NOD2, NLRC4, GBP2, IFITM2, SIRPB2, MYO1F, TCIRG1, PLBD1, PLXNC1, LRRK2, LILRA5, HCLS1, AC018755.18, FAM157A, STX11, LILRB2,
TMEM71, VSIR, SIGLEC14, CEACAM3, RNF149, TREML3P, BST1, CLEC4E, FMNL1, TMEM154, ARHGAP9, LILRB3, APBB1IP, VNN2, RASGRP4, TRIM22, NCF4, DDX60L, DENND3, CCR3, ARAP1, RIN3, CLEC7A, ITGAX, SHKBP1

Gene set: Rodrigues blindness
